# chr5 168560896 168560965

Organism: Homo sapiens
Source: miEAA, miRBase Cluster precursor

microRNAs (2):
- hsa-mir-103a-1
- hsa-mir-103b-1
